TFPI2 (Homo sapiens): relations recorded in curated interaction databases

TFPI2 interacts with AHCYL1 (BioGRID) [PMID 33961781]; AHCYL2 (BioGRID) [PMID 33961781]; AP3B1 (BioGRID) [PMID 33961781]; ARK2N (BioGRID) [PMID 33961781]; ATE1 (BioGRID) [PMID 33961781]; CENPB (BioGRID) [PMID 33961781]; CGAS (BioGRID) [PMID 30471916]; CLUAP1 (BioGRID) [PMID 33961781]; DCAF5 (BioGRID) [PMID 33961781]; DSTYK (BioGRID) [PMID 33961781]; EGFR (BioGRID) [PMID 35384245]; F11 (HPRD) [PMID 8555184]; FNTA (BioGRID) [PMID 33961781]; FNTB (BioGRID) [PMID 33961781]; IFT172 (BioGRID) [PMID 33961781]; IFT22 (BioGRID) [PMID 33961781]; IFT46 (BioGRID) [PMID 33961781]; IFT52 (BioGRID) [PMID 33961781]; IFT57 (BioGRID) [PMID 33961781]; IFT70A (BioGRID) [PMID 33961781]; IFT74 (BioGRID) [PMID 33961781]; IFT81 (BioGRID) [PMID 33961781]; IFT88 (BioGRID) [PMID 33961781]; KBTBD7 (BioGRID) [PMID 33961781]; KLKB1 (HPRD) [PMID 8555184].
TFPI2 interacts with MYC (BioGRID) [PMID 35013218]; MYCBP2 (BioGRID) [PMID 33961781]; NAP1L1 (BioGRID) [PMID 33961781]; NOS1AP (BioGRID) [PMID 33961781]; NR3C1 (BioGRID) [PMID 15004035]; PLG (HPRD) [PMID 8555184]; PRKN (BioGRID) [PMID 35256949]; PROS1 (BioGRID) [PMID 33961781]; SKIL (IntAct/BioGRID/HPRD) [PMID 15231748]; SMURF2 (IntAct/BioGRID/HPRD) [PMID 15231748]; SORL1 (BioGRID) [PMID 33961781]; TGOLN2 (BioGRID) [PMID 35696571]; TP53 (BioGRID) [PMID 15004035]; TRIM26 (BioGRID) [PMID 33961781]; UBE2O (BioGRID) [PMID 33961781]; WDR89 (BioGRID) [PMID 33961781].
TFPI2 is in a complex with ABCB1 (CORUM) [PMID 24333728]; PPP2R3C (CORUM) [PMID 24333728].